PMC9882204-media-5.xlsx-ATF6-ATF6 Target Geneset ATF6
Homo sapiens, Enrichr library Rummagene transcription factors

Study: PMC9882204
Set type: gene sets mined from supplementary tables of open-access papers
Resource: https://rummagene.com/

Genes (20):
- DNAJB11 (DnaJ heat shock protein family (Hsp40) member B11)
- MANF (mesencephalic astrocyte derived neurotrophic factor)
- CRELD2 (CRELD disulfide isomerase 2)
- SELENOK (selenoprotein K)
- MIS12 (MIS12 kinetochore complex component)
- HSD17B7 (hydroxysteroid 17-beta dehydrogenase 7)
- PLEKHA6 (pleckstrin homology domain containing A6)
- PDIA4 (protein disulfide isomerase family A member 4)
- STARD4 (StAR related lipid transfer domain containing 4)
- SLFN11 (schlafen family member 11)
- UGDH (UDP-glucose 6-dehydrogenase)
- HYOU1 (hypoxia up-regulated 1)
- SEL1L (SEL1L adaptor subunit of SYVN1 ubiquitin ligase)
- SLFN13 (schlafen family member 13)
- SLC39A14 (solute carrier family 39 member 14)
- ERP44 (endoplasmic reticulum protein 44)
- HERPUD1 (homocysteine inducible ER protein with ubiquitin like domain 1)
- CALR (calreticulin)
- PDIA6 (protein disulfide isomerase family A member 6)
- HSPA5 (heat shock protein family A (Hsp70) member 5)
